Organism: Danio rerio
Source: Alliance of Genome Resources disease annotations
Evidence codes: IEA electronic annotation

Associated genes (1):
- zgc:153521 (zgc:153521): implicated via orthology, IEA based on C2orf69 (Hsa)

Disease: combined oxidative phosphorylation deficiency 53
A combined oxidative phosphorylation deficiency characterized by congenital-to-infantile onset, hypomyelination, microcephaly, liver dysfunction, and recurrent autoinflammation that has material basis in homozygous mutation in the C2ORF69 gene on chromosome 2q33.
Identifier: DOID:0070426
Synonyms: COXPD53; Elbracht-Isikay syndrome; global developmental delay, progressive microcephaly, structural brain abnormalities, and autoinflammation
Parent terms: is a autosomal recessive disease; is a combined oxidative phosphorylation deficiency
